Organism: Drosophila melanogaster
Source: Gene Ontology annotations
Aspect: cellular component
Evidence codes: IBA biological aspect of ancestor; IDA direct assay

Genes annotated directly (2):
- CCDC151 (Coiled-coil domain containing protein 151): is active in, IBA | located in, IDA PMID:24067530
- Root (Rootletin): colocalizes with, IDA PMID:17875208 | located in, IDA PMID:26483560

GO term: ciliary rootlet
A cytoskeleton-like structure, originating from the basal body at the proximal end of a cilium, and extending proximally toward the cell nucleus. Rootlets are typically 80-100 nm in diameter and contain cross striae distributed at regular intervals of approximately 55-70 nm.
Identifier: GO:0035253
Synonyms: cilial rootlet; cilium rootlet
Parent terms: is a cellular anatomical structure; part of cytoskeleton; part of cilium
